Gene set: PMC6145927-41467 2018 5729 MOESM6 ESM.xlsx-Breast Phenotype Genesets-SMID BREAST CANCER BASAL UP
Species: Homo sapiens
Database: Enrichr library Rummagene signatures
Study: PMC6145927
Set type: gene sets mined from supplementary tables of open-access papers
Resource: https://rummagene.com/

Labelled up (666):
KCNK5, CCKBR, S100A4, KCNN4, DDX17, CCL18, LGR5, RGS2, CEP170, IL1R2, DCX, EXO1, IFNAR2, NUDT11, LRP12, NFIB, PCDHB3, PRKX, FOXM1, NUSAP1, ZNF750, SFRP1, RGS20, BUB1, FOLR1,
SOX9, VGLL1, PLIN2, DDIT4, PRELP, GSTA3, SNTB1, PTK7, TUSC3, EPRS1, RAD21, LALBA, DUSP9, HRK, NEFH, EDN1, LTBP1, KLK5, EDN2, EXTL1, FGF9, GSTA2, VEGFA, MNDA, CENPN,
SLC2A3, MOB3B, PRRX2, CD38, RTP4, FAM171A1, MSANTD3-TMEFF1, FNDC4, PTX3, CEACAM1, PRKCA, CAND2, CENPF, MAGEA11, BIRC5, PADI2, GLS, HOMER3, SOCS3, UCK2, MCM2, COL11A2, DNAJC6, FXYD5, IMPA2,
TMEM100, PPM1E, MAGEA6, MICALL1, DNAJB4, FOLH1B, TAP1, PRKY, MRPS12, TFDP1, TPX2, MAGEA12, MSLN, CNN3, CACNA1A, HBEGF, ID4, ZIC1, DLGAP5, GART, RCAN1, SLAMF8, GABRP, CXCL2, ARPC4,
SSRP1, ART3, DLX5, KRT15, SIM1, KCNG1, PCP4, CYP39A1, L1CAM, MT1X, ADORA2B, ACP1, WNT6, PSG8, UBE2E3, QPCT, CALB2, NSD2, RARRES1, GMDS, NPR3, PDZK1IP1, FOSL1, PPP1R14B, ADGRG6,
MRAS, CDH2, GAL, CTSL, FSCN1, LDHB, PTGFR, TCP11L1, PYGB, ANXA3, DEPP1, RPL39L, GALNT12, S100A6, KLK6, KLHL7, CXADR, MYBL1, CXCL3, NFE2L3, ASNS, PTTG2, LHX2, PDGFRA, MCOLN3,
GTSE1, TP53, PDE9A, CCNE1, ANP32E, LGALSL, UCHL1, MTMR2, CDT1, TUBB2B, DEFB1, SFN, NUDT10, PBK, MELK, PAK1IP1, MCM4, CALU, SERPINB5, EN1, JRKL, PROM1, FNDC3B, BOP1, NT5DC2,
ACTA1, TIMM44, MAGEA3, SOX11, FABP5, GLDC, PSG3, PSG1, LRFN4, BARX1, ATP13A3, MEAK7, APOBEC3H, LMO4, SYNCRIP, CA9, ELF4, PDPN, CXCL6, EGFR, GBP3, THEMIS2, TTLL4, TMSB15A, ILRUN,
TNNI2, GJC1, PTTG3P, PLAAT1, GBP1, CSRP2, LOX, DSG2, MCM7, NXN, CLIP4, NFIX, SLC15A1, APOBEC3F, PDXK, MKI67, HOXA9, MAGEA10, PSG7, ELN, LY6D, MAP2, CD24, ITGA6, SLC34A2,
MDFI, GPM6B, MCM5, KRT14, TFCP2L1, CHML, SKP2, CDC42EP1, PTGS2, CDC45, CDYL, KLF6, ST3GAL6, FUT9, KCTD14, WNT5B, SERPINB3, BCL11A, TMEM158, NFIL3, TPM2, ELOVL4, CXCL5, DSG1, GATA6,
YES1, HMGA1, S100B, DNAH17, TRA2B, TTYH1, LBR, ATP11A, SLC2A6, RIPK4, EPB41L2, PSG9, CEP55, CLCN4, MCM10, ADGRG2, TM4SF1, KHDRBS3, WWTR1, PDK1, IGF2BP3, MYBL2, BAG2, MPZL2, UPP1,
PTPN14, GPSM2, CTSV, KLF5, ACAN, ARNT, AQP5, PGBD5, ANGPTL4, MID1, TMCC2, SHCBP1, SERPINB4, STEAP1, MSN, MAGEA2B, CWH43, MMP12, ROPN1, CHST3, FABP7, COL4A2, TNFRSF21, LAMB3, NDRG2,
LCN2, CRYAB, PTPRZ1, S100A2, PSAT1, CDC20, CHEK1, PVR, SOSTDC1, PRDM13, CENPE, DCPS, NUDT1, CHAF1A, KRT83, AGBL5, PCOLCE2, UGT8, CCL3, FAT2, CHST11, SDC2, LAMC2, FAM107A, ACTN1,
IFIH1, NRTN, RYR1, NCAM1, SIK1, SERPINH1, CDH19, MMP14, RAD51AP1, FANCA, DKK1, COL2A1, TRIM2, VNN1, PRG2, HYAL1, TRIM29, CLDN10, MMP7, DLAT, SOD2, CP, MMP1, CXCL10, CX3CL1,
KRT16, ARHGEF9, STEAP1B, KLK10, IL27RA, IGF2BP2, OGFRL1, HSPB2, COCH, SRD5A1, CALML5, COXFA4L2, MLLT11, MLLT10, CCNB2, HACD1, KRT81, CCL3L3, PLA2G4A, DMRT1, VLDLR, ICAM1, YBX3, BBOX1, S100A8,
ADM, TDRD12, SIX3, PHGDH, FBXO31, APOBEC3B, NMU, TEAD4, RRAGD, CXCL1, UBE2S, EGFL6, CD44, CEACAM7, GSTP1, PLSCR1, CDKN2A, ELF5, PEG3, APOBEC3G, DNM3, ISG20, CBS, CDCA3, CD59,
PYHIN1, TTK, MYLK, MUC16, ADD2, TREM1, STIP1, NES, ITGB8, PRSS16, KIFC1, STXBP6, RAB6B, NUP93, CHI3L1, AQP9, PRKD3, ECHDC1, GPR161, ING1, MAGEA8, PSG4, NCAPH, MAGEA9B, BYSL,
TFDP3, TSPYL5, SLPI, MARCO, TCF7L1, PLCH1, SLC25A37, FLNA, FGFBP1, PTP4A3, TMEM45A, MET, AK2, GPR19, MLC1, KIF18B, MACROH2A2, KRT5, NEK2, INAVA, CAPN6, GSTA5, AMD1, BACE2, MDC1,
PKP1, ITM2C, CRABP1, CCL5, DYNC1I1, HEPH, PLEKHB1, CYB5R2, GPR37, DRC9, CCL3L1, IFRD1, LYPD1, SOX15, NCALD, DKC1, QKI, PTTG1, RBMS1, CDK1, COL9A3, LEFTY2, BMAL2, FAT1, IRX4,
GDI2, NKX2-5, FOXC1, LAMP3, WARS1, HELLS, RBP1, CCL8, CDKAL1, TMEFF1, CKAP2, CDCA8, CA6, TFF2, PAX6, SPIB, MAGEA4, LYN, HAPLN1, KRT4, DENND2A, FZD9, SPP1, DUOX1, ADCY2,
LAD1, CHODL, VASH2, EPHB3, CEACAM5, REG1A, RUNX3, P3H2, PML, NR6A1, CCL20, KIT, GSTA1, E2F3, SLC16A1, PERP, NDRG1, TYMS, DZIP1, S100A9, YWHAE, EMC1, MIA, SCRG1, MAGEA2,
DBN1, CSPG4, ZNF532, HNRNPU, YWHAZ, KRT6C, COTL1, SMPDL3B, CDC25A, PFN2, ITPKB, CHAC1, SLC27A6, HPSE, PHLDA1, RND3, CCDC88A, DSC3, ASPM, SLC43A3, MT2A, PELI1, CHRM3, PFKP, YBX1,
KLK7, HSPA4L, CCL2, ODAM, IL12RB2, CALR, RRAS2, GABBR2, MAGEA1, TOX, CLDN1, MAPK8, MALL, LRP8, ODC1, ARL4C, SMCO4, KRT17, FOXD1, TSN, KLK8, SYNM, RASAL1, MAGEA9, CENPA,
OCA2, FOLH1, GBP2, GJB3, KLHL24, SLC6A14, CCL7, ORC1, CEACAM6, PLAGL1, CDC5L, BCL2A1, SUSD5, MFAP2, CCN2, REG1B, CHAF1B, ACTG2, PXDN, KRT23, KIRREL1, TNFRSF11B, PCSK1N, PDAP1, TAGLN2,
CLEC7A, PSG6, PEG10, SLC7A5, HS3ST1, ZNF670, GPRC5B, TXNL4A, CRLF1, SOX10, SLC6A15, SCHIP1, RASA2, SERPINB2, ANGPT1, ATAD2, SHOX2, NCAN, KRT6B, SIGMAR1, NAA11, CYP26B1, DSG3, CLIC4, SLC26A2,
FZD7, RAD54L, CCNA2, GGH, EPHX3, CALD1, S100A1, FERMT1, CDH3, MOCOS, GALNT14, FABP5P3, RMND5A, TRIP13, PLOD2, PLCB4, NPTX2, APOBEC3D, MYO10, SLC2A14, ENO1, IDO1, ARTN, S100A10, MFGE8,
MSH6, ADAM17, ST8SIA1, NDC80, RAB23, APBA2, ROPN1B, KRT6A, CXCL11, DSC2, TBX19, WIF1, KIF1A, BTG3, MAGOH, MTAP
